# ubiquitin ligase inhibitor activity

Organism: Homo sapiens
Source: Harmonizome dataset GO Molecular Function Annotations 2025
Set type: molecular function
Association: gene-molecular function associations from curated gene annotations
Measurement: association by literature curation

Genes (11):
LIMK1, RPS15, CDKN2A, RPS20, RPS7, RPL37, RPL23, RPL11, HTRA2, FBXO5, RPL5

Link: http://amigo.geneontology.org/amigo/term/GO:1990948
